Organism: Mus musculus
Source: Enrichr library MGI Mammalian Phenotype 2017
Set type: genes associated with a phenotype

Genes (9):
Aqp2, Gpc3, Ace, Pax2, Nphs1, Bcl2, Pkd1, Invs, Nek8

Gene list: MP:0011307 kidney medulla cysts
